Relations of Homo sapiens ATXN10 in MSigDB transcription factor motif sets, through Pathway Commons

ATXN10 has its expression controlled by ELK1.